# NAD-dependent protein lysine deacetylase activity

Organism: Schizosaccharomyces pombe
Source: Gene Ontology annotations
Aspect: molecular function
Evidence codes: IEA electronic annotation

Catalysis of the reaction: N(6)-acetyl-L-lysyl-[protein] + NAD+ + H2O = L-lysyl-[protein] + 2''-O-acetyl-ADP-D-ribose + nicotinamide. This reaction transfers an acetyl group from a protein to NAD, producing nicotinamide.

Genes annotated directly (3):
- hst2 (histone deacetylase, Sirtuin family, NAD-dependent Hst2): enables, IEA
- hst4 (histone deacetylase, Sirtuin family, NAD-dependent Hst4): enables, IEA
- sir2 (histone deacetylase, Sirtuin family, NAD-dependent Sir2): enables, IEA

Identifier: GO:0034979
Synonyms: NAD(+)-dependent protein deacetylase
Parent terms: is a NAD-dependent protein lysine deacylase activity
Child terms with annotated genes: histone deacetylase activity, NAD-dependent (3)
